Transcription factor: RFX8 (regulatory factor X8)
Species: Homo sapiens
Database: ChEA3 tissue library, skin
Content: genes co-expressed with the factor in samples of this tissue

Co-expressed genes (300):
PIEZO1P1, AC011225.1, RP11-478C1.8, RP11-256K9.1, RP5-849L7.1, PDCL3P6, AP004289.2, RP11-369K17.2, SAYSD1, RP11-390G14.1, AC005752.10, STX8P1, RP11-123M21.2, RP11-101P17.14, PPIAP2, TBC1D19, GLT8D1, RPSAP14, AC118758.1, RPS2P32, RP11-1H15.1, NDUFAF5, HAUS6P3, CTD-2568A17.1, AL138706.1,
CTD-2206G10.2, TBC1D31, TPTE2P4, CYP2A7, PAPOLB, CCDC89, RP11-557B9.1, SUDS3P1, RP11-93K22.1, IPO7P1, ANKRD36P1, RP11-155G14.5, DZIP1L, TBC1D28, NRSN2, RP11-427P5.3, CLMP, PANO1, MOAP1, LINC00265-2P, KRT18P58, C12orf75, RPL31P15, CALU, BLID,
NRIP3, TEFM, TMSB4XP8, IGFBP3, CTC-308K20.4, ENO1P3, UBA6, DNTTIP1, SPOCK1, IKBIP, KB-1517D11.2, SUMO2P19, ANO3, USP12PX, EGLN3P1, UBE2Q2P1, KIF23, RP11-331H13.1, SLC2A10, SAP18P1, PON2, SGCB, RP1-223H12.5, PRRX2, ZBTB35,
OPN1SW, KRT18P18, NID1, FAM111A, SRFBP1, NEIL3, HTRA2, TIMP3, CLOCK, SBDSP1, CKAP4, TEX30, CKAP2L, DDR2, EEF1B2P8, CDCA4P1, MYL12A, SYT11, PLCL2, CYP17A1, KNL1, AC092933.3, RP1-152L7.5, WNT8B, POFUT4,
PCOLCE, AANAT, NOXO1, ANKRD40, NOL9, TWIST1, ZNF639, CTD-2593A12.4, TPT1P2, DOCK5, SNRPEP2, BTN2A3P, AC007394.3, CEP20, CENPE, PHAX, PRR16, SEC24D, RPL30P7, STAC3, SGO2, FBN1, DIXDC1, PBK, AC007256.5,
CLSPN, NRP1, CERKL, TRAM2, LPXN, RAI14, PLCD4, MEI1, ARMCX3, LOX, SPC24, ARHGAP18, MLH1, PNPO, PHTF1, ALDH3B1, SULF1, MOXD1, FGD1, RAB3B, LTV1, GLRA1, UBE2T, RP5-890O15.3, TWSG1,
PLIN3, ATP23, KIF20B, NFU1, NDC80, SETD2, SP140L, CMKLR2, UTP11, CREB3L1, ALPK2, GLIPR1, HSPE1P6, TPT1P7, RP1-159A19.3, AC240274.1, CDV3, LGALS1, FAP, CASP16P, SUMO2P1, PARP3, KIF14, TRIM59, RP11-463M14.1,
RP11-136H13.2, SEPTIN11, RGL1, LAYN, BARD1, NPHS1, KCTD6, KIF18A, UQCRFS1P1, CENPK, PRAF2, ARHGAP19-SLIT1, CATIP, ERGIC2, PPP1R3E, JCAD, TNRC18P3, RTL8C, WNT5B, RP1-232L22__B.1, DNAJC16, CTB-159G17.3, CENPL, SMARCE1P4, GDNF,
PARVA, MSRB3, GCC2, ARHGDIG, SPATS2L, CNRIP1, POP1, AKR1B10P2, HAT1, AC074019.2, CD248, CAB39P1, USP30, ZNF286A, PIWIL4, TDGP1, CIP2A, FABP5P10, RP11-465B22.3, GLIPR2, KITLG, ZNF708, HS3ST3A1, PAPSS2, UBE2CP4,
SHCBP1, MILR1, MME, EVA1A, ANP32E, BIRC5, FUT8, TGOLN2, ITGA5, PRC1, NBPF17P, PRXL2C, FANCM, STRADB, NAV1, GRK4, LCTL, CATSPER2P1, BMPER, PDE7B, HEATR5A, FLT3LG, ARFGAP3, TPM1, GPX8,
RP11-49K24.6, RP11-44D5.1, FSTL1, AL049794.1, RP11-1396O13.2, RGMB, CDH18, ABC7-42404400C24.1, AC007790.4, TBX4, NECTIN3, SRSF6, TRIM60, RP11-124D2.7, RP11-347J14.4, CDC42BPA, SMYD3, ARMCX2, CALM2, LUZP6, SUB1P1, AL132640.1, STX2, RP11-19N8.2, PDGFRA,
MAP1A, SYNC, CRIM1, ADAM12, IMPA1, C8orf34, ZGRF1, YIPF5, AL354828.1, PTP4A2, SH3BGRL3, RP11-243J16.8, NPHP1, EXOSC9, S100A4, MXRA8, FTLP6, SPIN1, PRKCA, PCLAF, H4C3, SLC25A28, CTD-2116N17.1, RP11-327P2.7, PDZD11
